Slc35d3
Mus musculus, miEAA, NPInter mature

microRNAs (3):
- mmu-miR-22-3p
- mmu-miR-455-3p
- mmu-miR-875-3p
